Anabaena sp. CA = ATCC 33047: curated Gene Ontology annotations
Source: UniProt-GOA
Evidence codes: IDA direct assay; IPI physical interaction

ribulose bisphosphate carboxylase complex assembly (biological process, GO:0110102)
- rbcX (RuBisCO chaperone RbcX): involved in, IDA PMID:17574029

protein binding (molecular function, GO:0005515)
- rbcX: enables, IPI with UniProtKB:P00880 PMID:21765418

protein homodimerization activity (molecular function, GO:0042803)
- rbcX: enables, IDA PMID:17574029
